# Invasive Candidiasis

Organism: Homo sapiens
Source: Rat Genome Database disease ontology annotations
Evidence codes: IAGP association of genotype and phenotype; ISO sequence orthology

An important nosocomial fungal infection with species of the genus CANDIDA, most frequently CANDIDA ALBICANS. Invasive candidiasis occurs when candidiasis goes beyond a superficial infection and manifests as CANDIDEMIA, deep tissue infection, or disseminated disease with deep organ involvement.

Genes annotated directly (2):
- ITGAM (integrin subunit alpha M): ISO PMID:21063074
- PTX3 (pentraxin 3): severity, IAGP PMID:30275011

Further genes annotated to more specific terms (2):
- CD1D (CD1d molecule)
- EPHB2 (EPH receptor B2)

Identifier: DOID:9000522
Synonyms: Invasive Candidiases
Parent terms: is a candidiasis; is a Invasive Fungal Infections
Child terms with annotated genes: Candidemia (2)
